Organism: Homo sapiens
Source: Enrichr library Virus-Host PPI P-HIPSTer 2020
Set type: human proteins that interact, or are predicted to interact, with a virus or viral protein
Resource: http://phipster.org/

Genes (16):
YWHAH ARHGEF4 STAT3 YWHAQ SRC SUMO2 STAT1 YWHAE YWHAB YWHAZ GRB2 SFN NPM1 FN1 ATM YWHAG

Gene set: Human rhinovirus B70 2A (P2-A)
